ARF4
Homo sapiens, miEAA, NPInter precursor

microRNAs (4):
- hsa-mir-6807
- hsa-mir-98
- hsa-mir-150
- hsa-mir-107
